Organism: Homo sapiens
Source: MSigDB 2026.2.Hs, Human Phenotype Ontology

Members (1363):
AAAS, AARS1, AASS, ABCA3, ABCB1, ABCB11, ABCB4, ABCC6, ABCD1, ABCD3, ABCD4, ACADVL, ACOX1, ACTA1, ACTA2, ACTB, ACTG2, ACTL6B, ACVRL1, ADAM17, ADAMTS2, ADAMTSL2, ADAR, ADAT3, ADCY6,
ADD3, ADGRG1, ADH1C, ADNP, AFF3, AFF4, AFG2A, AFG3L2, AGGF1, AGO1, AGO2, AGR2, AHDC1, AICDA, ALDH18A1, ALDH3A2, ALDH4A1, ALDOA, ALDOB, ALG12, ALG2, ALG8, ALG9, ALK, ALMS1,
ALPK3, ALS2, AMACR, AMER1, AMOTL1, AMPD2, ANAPC1, ANG, ANKRD11, ANO1, ANXA11, AOPEP, AP3B1, AP3B2, APC, APC2, APOE, APOLD1, APP, APTX, AQP4, AR, ARCN1, ARF1, ARFGEF2,
ARHGAP29, ARHGAP31, ARHGEF38, ARID2, ARL6, ARNT2, ARPC1B, ARPC5, ARSA, ARSL, ARV1, ARVCF, ARX, ASAH1, ASCC1, ASCC3, ASCL1, ASNS, ASPA, ASXL1, ASXL3, ATAD1, ATG7, ATL1, ATL3,
ATM, ATN1, ATP11A, ATP13A2, ATP1A2, ATP1A3, ATP2B3, ATP5F1A, ATP6V0A1, ATP6V1A, ATP6V1B2, ATP7A, ATP7B, ATP8B1, ATP9A, ATRX, ATXN1, ATXN10, ATXN2, ATXN3, ATXN7, ATXN7L3, ATXN8, ATXN8OS, AXIN1,
B2M, B4GALNT1, BACH2, BAP1, BAZ1B, BBIP1, BBS1, BBS10, BBS12, BBS2, BBS4, BBS5, BBS7, BBS9, BCL10, BCL11A, BICRA, BLM, BMP4, BMPR1A, BORCS8, BRAF, BRCA1, BRCA2, BRD4,
BTK, BUD13, BUD23, C1GALT1C1, C4A, CACNA1A, CACNA1B, CACNA1C, CACNA1E, CACNA1G, CACNA1I, CACNA2D1, CAD, CALR, CAMK2A, CAMK2B, CAMTA1, CAPRIN1, CARD10, CARD11, CARD8, CARMIL2, CARS2, CASK, CASP10,
CASP8, CASZ1, CAV1, CAVIN1, CBL, CBS, CCDC22, CCDC47, CCN2, CCND1, CCNF, CCR1, CCR6, CCT3, CD109, CD3E, CD3G, CD4, CD55, CDC6, CDC73, CDH1, CDK13, CDK19, CDK4,
CDKL5, CDKN1B, CDKN2A, CDKN2B, CDON, CEACAM3, CEACAM6, CELF2, CENPT, CEP19, CEP290, CEP85L, CFAP410, CFAP418, CFTR, CHAMP1, CHAT, CHCHD10, CHD7, CHD8, CHEK2, CHMP1A, CHMP2B, CHRNA1, CHRNA3,
CHRND, CHRNE, CIITA, CILK1, CISD2, CLCA4, CLCN1, CLCN4, CLIP2, CLMP, CLN8, CLP1, CLPB, CLTC, CMPK2, CNBP, CNKSR2, CNTNAP1, COBLL1, COG4, COG6, COG7, COL13A1, COL17A1, COL1A1,
COL2A1, COL4A5, COL4A6, COL5A1, COL5A2, COL7A1, COLQ, COMT, COPZ1, COQ2, COQ4, CORIN, CORO1A, COX11, COX18, CPLX1, CPOX, CPSF3, CREBBP, CRIPTO, CRLF1, CRNKL1, CRYAB, CSF1R, CSPP1,
CTBP1, CTC1, CTCF, CTHRC1, CTLA4, CTNNB1, CTNS, CTSA, CYBC1, CYFIP2, CYP27A1, CYP7B1, DAB1, DALRD3, DAO, DCLRE1B, DCLRE1C, DCTN1, DCTN4, DCX, DDB1, DDC, DDHD2, DDIT3, DDOST,
DEF6, DEPDC5, DES, DGUOK, DHCR7, DHDDS, DHRSX, DHX9, DISP1, DKC1, DKK1, DLG1, DLL1, DLL4, DLX4, DMPK, DMXL2, DNAAF4, DNAJB6, DNAJC13, DNAJC30, DNASE2, DNM1, DNM1L, DOCK11,
DOCK2, DOCK6, DOCK8, DONSON, DOT1L, DPH5, DPP9, DPYS, DPYSL5, DSG1, DSP, DST, DTYMK, DYRK1A, DYSF, DZIP1L, EBF3, ECE1, ECM1, EDEM3, EDN3, EDNRA, EDNRB, EEF1A2, EEFSEC,
EFEMP1, EHMT1, EIF4A2, EIF4G1, EIF4H, EIF5A, ELANE, ELF4, ELFN1, ELN, ELP1, ENG, ENPP1, EOGT, EP300, EPCAM, EPG5, EPHB2, EPRS1, ERAP1, ERBB2, ERBB3, ERBB4, ERCC2, ERCC6,
ERCC8, ERF, ERLIN1, ERLIN2, ERMARD, EWSR1, EXOSC5, EXOSC9, EXT1, EXT2, F10, F11, F13A1, F13B, F2, F5, F7, F8, F9, FA2H, FAH, FAM13A, FARS2, FARSB, FAS,
FASLG, FASTKD5, FBN1, FBXL4, FBXO11, FBXO22, FBXO28, FBXO7, FBXW7, FCGR2A, FCGR2C, FCHO1, FCN3, FCSK, FDXR, FEM1B, FERMT1, FGA, FGB, FGF10, FGF12, FGF8, FGFR1, FGFR2, FGFR3,
FGFRL1, FGG, FH, FIG4, FKBP6, FKRP, FLAD1, FLCN, FLNA, FLNC, FLT1, FLVCR1, FMR1, FNIP1, FOXG1, FOXH1, FOXN1, FOXP2, FOXP3, FRG1, FTH1, FTL, FUS, FXN, FZD2,
FZR1, GABBR2, GABRA2, GABRA5, GABRB2, GABRD, GABRG2, GALC, GAS1, GBA1, GBA2, GCDH, GCH1, GCLC, GDAP2, GDF2, GDNF, GEMIN4, GFAP, GFI1, GFI1B, GFPT1, GGCX, GIGYF2, GIPC1,
GJB1, GLA, GLB1, GLE1, GLI2, GLRA1, GLRB, GLT8D1, GLYCTK, GMNN, GMPPA, GNAO1, GNAQ, GNAS, GNB1, GNB2, GNB5, GNE, GNS, GOSR2, GP1BA, GP1BB, GP9, GPHN, GPI,
GPIHBP1, GPR35, GPRC5B, GRB10, GREM1, GRHL2, GRHL3, GRIA1, GRIN1, GRIN2D, GRM1, GRM7, GSN, GSTM3, GTF2I, GTF2IRD1, GTF2IRD2, GTPBP1, GTPBP2, GUCY1A1, GUCY2C, GUK1, H3-3A, H3-3B, H4C5,
HACD1, HCN1, HDAC8, HECTD4, HEPACAM, HEXB, HFE, HGSNAT, HIRA, HIVEP2, HK1, HLA-B, HLA-DPA1, HLA-DPB1, HLA-DQA1, HLA-DQB1, HLA-DRB1, HMBS, HMGA2, HMGCR, HMOX1, HNRNPA1, HNRNPA2B1, HNRNPH1, HNRNPH2,
HNRNPK, HOXB1, HPCA, HPDL, HPGD, HPRT1, HPS1, HRAS, HSD17B10, HSD3B7, HSPG2, HTRA1, HTRA2, HTT, IARS1, IARS2, IDH1, IDH2, IDS, IFIH1, IFNGR1, IFT172, IFT27, IFT56, IFT74,
IGF2R, IGHG2, IGKC, IKBKG, IKZF1, IL10, IL10RA, IL10RB, IL12A, IL12A-AS1, IL12B, IL12RB1, IL17RC, IL21, IL21R, IL23R, IL37, IL6, IL6ST, IL7R, INAVA, INPP4A, IPO8, IRF2BPL, IRF4,
IRF5, IRF6, IRF9, ITCH, ITGA2, ITGA2B, ITGA7, ITGAV, ITGB3, ITPR1, IVNS1ABP, JAG1, JAK1, JAK2, JAK3, JAM2, JMJD1C, JPH1, KAT6A, KAT6B, KATNB1, KBTBD13, KCNA1, KCNA2, KCNAB2,
KCNB1, KCNC2, KCNC3, KCND3, KCNH1, KCNH5, KCNK3, KCNK9, KCNN4, KCNQ2, KCNQ3, KDM6A, KDM6B, KIAA0319L, KIAA0586, KIF1A, KIF23, KIF26A, KIF5A, KIT, KLHL20, KLHL40, KLHL41, KLHL7, KLRC4,
KMT2A, KMT2B, KMT2C, KMT2D, KNSTRN, KRAS, KY, LAMA2, LAMA3, LAMB2, LAMB3, LAMC2, LBR, LETM1, LGI1, LIFR, LIG3, LIMK1, LMAN1, LMNA, LMNB1, LMOD1, LMOD3, LMX1B, LONP1,
LRBA, LRP12, LRP5, LRPPRC, LRRC7, LRRC8C, LRRK2, LTBP4, LUZP1, LYN, LYRM4, LZTFL1, MAB21L1, MACF1, MADD, MAGEL2, MAN2B1, MAN2C1, MAP1B, MAP2K1, MAP2K2, MAP3K20, MAP3K7, MAPK1, MAPT,
MARK2, MASP2, MATR3, MAU2, MB, MBD5, MCCC1, MCEE, MCFD2, MCOLN1, MDGA2, MDM2, MECP2, MECR, MED12, MED12L, MED16, MED17, MED25, MEFV, MEGF10, MEIS2, MEN1, MET, METTL27,
MFF, MGAT2, MGME1, MID1, MIF, MINPP1, MITF, MKKS, MKS1, MLH1, MLX, MLXIPL, MMADHC, MMEL1, MMP1, MMP23B, MNX1, MPI, MPV17, MPZ, MRAP, MRPS25, MRPS28, MRPS34, MSH2,
MSH6, MSL2, MSL3, MSR1, MST1, MSX1, MT-ATP6, MT-ATP8, MT-CO1, MT-CO2, MT-CO3, MT-ND1, MT-ND2, MT-ND3, MT-ND4, MT-ND5, MT-ND6, MT-TF, MT-TH, MT-TK, MT-TL1, MT-TL2, MT-TQ, MT-TS1, MT-TS2,
MT-TT, MT-TV, MT-TW, MTHFS, MTRFR, MUC5B, MUSK, MUTYH, MVK, MYC, MYD88, MYH11, MYH14, MYH2, MYH8, MYL2, MYL9, MYLK, MYMK, MYO1H, MYO9A, MYORG, MYOT, MYPN, MYT1L,
NAA10, NAA60, NACC1, NALCN, NAXE, NBN, NCAPG2, NCF1, NCF2, NCF4, NDC1, NDE1, NDUFA13, NDUFA6, NDUFA9, NDUFAF2, NDUFS1, NDUFS3, NEB, NECAP1, NECTIN1, NEDD4L, NEFH, NEFL, NEK1,
NEU1, NEUROD2, NEXMIF, NF1, NF2, NFIX, NFKB2, NFKBIA, NGLY1, NIPBL, NKX2-5, NLRC4, NOD2, NODAL, NONO, NOP10, NOP56, NOS1, NOTCH1, NOTCH2NLC, NOTCH3, NPAT, NPC1, NPC2, NPHP1,
NPHS1, NR1H4, NR4A2, NRCAM, NRTN, NRXN1, NSD1, NSD2, NSRP1, NTNG1, NTRK1, NTRK2, NUP214, NUP54, NUP62, NUS1, NUTM2B-AS1, OAS2, OCA2, OCRL, OPA1, OPLAH, OPTN, ORC1, ORC4,
ORC6, P4HA2, PABPN1, PACS1, PACS2, PAK1, PALB2, PALLD, PAN2, PANK2, PARN, PARS2, PAX7, PAX8, PCGF2, PCNA, PDE8B, PDGFB, PDGFRA, PDGFRB, PDGFRL, PDHA1, PDP1, PDPN, PEX1,
PEX16, PFN1, PGM3, PHEX, PHGDH, PHIP, PHOX2B, PI4KA, PIEZO1, PIEZO2, PIGA, PIGN, PIGP, PIGQ, PIGT, PIGY, PIK3CA, PIK3CD, PIK3CG, PIK3R5, PKHD1, PKLR, PLA2G6, PLAA, PLCG2,
PLCH1, PLEC, PLIN4, PLOD1, PLP1, PLVAP, PLXND1, PMP22, PMS1, PMS2, PNKD, PNKP, PNP, PNPLA2, POGZ, POLA1, POLD1, POLE, POLG, POLG2, POLR1A, POLR2A, POLR3A, POLR3B, POR,
PORCN, POT1, POU2AF1, PPFIA3, PPIB, PPM1D, PPOX, PPP2R5C, PPP3CA, PRDM12, PRDM13, PRDM16, PRDX3, PRF1, PRKCG, PRKCSH, PRKCZ, PRKRA, PRMT7, PRNP, PRPH, PRPS1, PRTN3, PRUNE1, PSAP,
PSEN1, PSPH, PSTPIP1, PTCH1, PTEN, PTPN22, PTPN6, PTRHD1, PTS, PUF60, PUS3, PYCR1, PYGM, PYROXD1, QDPR, RAB32, RAB3A, RABL3, RACGAP1, RAD21, RAI1, RARS1, RARS2, RBCK1, RBPJ,
RBSN, RECQL4, REEP1, REL, RELN, REPS1, RERE, RET, RETREG1, REV3L, RFC2, RFC4, RFX5, RFXANK, RFXAP, RHBDF2, RHOBTB2, RIC1, RILPL1, RIPK1, RLIM, RMP64, RNASEH1, RNF125, RNF170,
RNF31, RNU2-2, RNU4-2, RNU4ATAC, RNU5B-1, RNU6ATAC, RPL10, RPL11, RPS20, RREB1, RRM1, RRM2B, RRP12, RTEL1, RTN2, RUNX1, SACS, SALL1, SAMD9, SATB1, SATB2, SCAPER, SCARB2, SCLT1, SCN1A,
SCN1B, SCN2A, SCN3A, SCN4A, SCN8A, SCN9A, SCUBE3, SDCCAG8, SDHA, SDHB, SDHC, SDHD, SEC23A, SEC24C, SEC31A, SEC61A1, SEC63, SELENON, SEMA3C, SEMA3D, SEMA3E, SEMA4A, SEMA4D, SEPSECS, SERPINA1,
SERPINE1, SERPING1, SETBP1, SETX, SFTPA1, SFTPA2, SFTPC, SGO1, SGSM3, SH2B1, SHANK3, SHARPIN, SHH, SI, SIAH1, SIGMAR1, SIK1, SIN3A, SIX3, SKI, SKIC2, SKIC3, SLC11A1, SLC12A2, SLC13A5,
SLC18A3, SLC19A2, SLC19A3, SLC1A2, SLC1A3, SLC1A4, SLC20A2, SLC25A13, SLC25A22, SLC25A24, SLC25A4, SLC26A9, SLC2A1, SLC2A10, SLC2A3, SLC32A1, SLC35A2, SLC35C1, SLC37A4, SLC38A3, SLC44A1, SLC46A1, SLC52A2, SLC52A3, SLC5A7,
SLC6A14, SLC6A3, SLC6A5, SLC6A8, SLC6A9, SLC9A3, SLC9A6, SLCO2A1, SMAD2, SMAD3, SMAD4, SMARCA2, SMC1A, SMC3, SMC5, SMG9, SMO, SNCA, SNCAIP, SNF8, SNRPB, SOD1, SON, SORD, SOX10,
SOX5, SOX9, SP110, SPART, SPEN, SPG11, SPG21, SPG7, SPIB, SPINK5, SPOP, SPOUT1, SPTAN1, SPTBN4, SPTLC1, SPTLC2, SPTSSA, SQSTM1, SRCAP, SRD5A3, SREBF1, SRP19, SRPX2, SRSF2, SSR4,
STAC3, STAG1, STAG2, STAT1, STAT3, STAT4, STAT6, STIL, STK11, STN1, STOX1, STUB1, STX11, STX1A, STXBP1, STXBP2, SUCLA2, SUCLG1, SUPT16H, SV2A, SYK, SYNE1, SYNGAP1, SYNJ1, SYT1,
SYT14, SYT2, SZT2, TAF1, TAF15, TAMM41, TANGO2, TAOK1, TAP2, TARDBP, TBC1D23, TBC1D24, TBCD, TBCE, TBK1, TBL2, TBP, TBX1, TBX4, TCEAL1, TCF4, TCIRG1, TECPR2, TEK, TERC,
TERT, TET2, TFAP2A, TFE3, TFG, TGFB1, TGFB2, TGFB3, TGFBR1, TGFBR2, TGIF1, TGM6, THAP11, TIMM22, TIMM8A, TINF2, TK2, TLR4, TMEM270, TMEM63B, TMEM94, TMTC3, TNFAIP3, TNFRSF13B, TNFRSF1A,
TNFSF15, TNNT1, TNPO3, TNXB, TOP3A, TOR1A, TP53, TP63, TPI1, TPM2, TPM3, TPP1, TRA2B, TRAF3, TRAK1, TRAPPC11, TRAPPC12, TRAPPC6B, TREM2, TREX1, TRIM32, TRIM8, TRIO, TRIP4, TRMT10C,
TRMT2B, TRPV6, TSC1, TSC2, TSEN15, TSEN2, TSEN34, TSEN54, TSPYL1, TTBK2, TTC19, TTC7A, TTC8, TUBA4A, TUBB4A, TUBB6, TWIST1, TWNK, TXN2, TYMP, TYMS, TYROBP, UBA5, UBAC2, UBB,
UBE3A, UBE4B, UBQLN2, UBR7, UBTF, UCHL1, UFC1, UFD1, UFSP2, UNC13A, UNC13D, UNC45A, UNC45B, USP7, USP9X, VAC14, VAMP1, VAPB, VARS1, VCP, VKORC1, VPS11, VPS13A, VPS13C, VPS33A,
VPS35, VPS35L, VPS37D, VRK1, VWF, WAC, WARS2, WAS, WASHC5, WDPCP, WDR26, WDR83OS, WFS1, WNK1, WSB2, WT1, XIAP, XPO1, XPR1, XRCC1, XYLT1, XYLT2, YARS2, YWHAG, YWHAZ,
YY1, ZAP70, ZBTB18, ZBTB7A, ZC4H2, ZEB2, ZFX, ZFYVE26, ZIC2, ZMYM2, ZMYM3, ZNF699, ZSWIM6

Gene set: HP_FUNCTIONAL_ABNORMALITY_OF_THE_GASTROINTESTINAL_TRACT
Functional abnormality of the gastrointestinal tract. Abnormal functionality of the gastrointestinal tract. [https://orcid.org/0000-0002-0736-9199]
Exact source: HP:0012719
